Organism: Homo sapiens
Source: Harmonizome dataset PFOCR Pathway Figure Associations 2024
Set type: pathway
Association: protein-pathway associations extracted from figures in published literature
Measurement: association by literature curation

Genes (9):
- BMP2 (bone morphogenetic protein 2)
- FSTL1 (follistatin like 1)
- CER1 (cerberus 1, DAN family BMP antagonist)
- CD2 (CD2 molecule)
- SPN (sialophorin)
- RPSA (ribosomal protein SA)
- RPS12 (ribosomal protein S12)
- TLR7 (toll like receptor 7)
- PTPRC (protein tyrosine phosphatase receptor type C)

Gene set: PMC11048596__F4
Significant Genes Associated with Mortality and Disease Progression in Grade II and III Glioma (Pathway Figure Optical Character Recognition, )
Study: PMC11048596
Link: https://pfocr.wikipathways.org/figures/PMC11048596__F4.html
